N-acetyltransferase activity (GO:0008080)
Mus musculus, miEAA, GO Annotations indirect mature

microRNAs (39):
- mmu-miR-1187
- mmu-miR-1198-5p
- mmu-miR-129-1-3p
- mmu-miR-129-2-3p
- mmu-miR-181a-5p
- mmu-miR-19a-3p
- mmu-miR-19b-3p
- mmu-miR-24-3p
- mmu-miR-3059-5p
- mmu-miR-3071-5p
- mmu-miR-3086-3p
- mmu-miR-329-3p
- mmu-miR-335-5p
- mmu-miR-340-5p
- mmu-miR-343
- mmu-miR-34b-5p
- mmu-miR-362-3p
- mmu-miR-3971
- mmu-miR-466a-5p
- mmu-miR-466d-5p
- mmu-miR-466e-5p
- mmu-miR-466h-5p
- mmu-miR-466i-5p
- mmu-miR-466j
- mmu-miR-466k
- mmu-miR-466l-5p
- mmu-miR-466m-5p
- mmu-miR-466n-5p
- mmu-miR-466p-5p
- mmu-miR-5098
- mmu-miR-511-3p
- mmu-miR-532-3p
- mmu-miR-669a-3-3p
- mmu-miR-669a-3p
- mmu-miR-669m-5p
- mmu-miR-669o-3p
- mmu-miR-673-3p
- mmu-miR-692
- mmu-miR-7b-5p
